Gene list: glutamine metabolic process
Species: Homo sapiens
Database: Harmonizome dataset GO Biological Process Annotations
Description: The chemical reactions and pathways involving glutamine, 2-amino-4-carbamoylbutanoic acid. (Gene Ontology, GO_0006541)
Link: http://amigo.geneontology.org/amigo/term/GO:0006541
Set type: biological process
Association: gene-biological process associations from curated gene annotations
Measurement: association by literature curation

Genes (23):
- ADSS1 (adenylosuccinate synthase 1)
- ALDH5A1 (aldehyde dehydrogenase 5 family member A1)
- ASNS (asparagine synthetase (glutamine-hydrolyzing))
- ASNSD1 (asparagine synthetase domain containing 1)
- CAD (carbamoyl-phosphate synthetase 2, aspartate transcarbamylase, and dihydroorotase)
- CPS1 (carbamoyl-phosphate synthase 1)
- CTPS1 (CTP synthase 1)
- CTPS2 (CTP synthase 2)
- GFPT1 (glutamine--fructose-6-phosphate transaminase 1)
- GFPT2 (glutamine--fructose-6-phosphate transaminase 2)
- GGH (gamma-glutamyl hydrolase)
- GLS (glutaminase)
- GLS2 (glutaminase 2)
- GLUD1 (glutamate dehydrogenase 1)
- GLUL (glutamate-ammonia ligase)
- GMPS (guanosine monophosphate synthase)
- LGSN (lengsin, lens protein with glutamine synthetase domain)
- MECP2 (methyl-CpG binding protein 2)
- NIT2 (nitrilase family member 2)
- PFAS (phosphoribosylformylglycinamidine synthase)
- PHGDH (phosphoglycerate dehydrogenase)
- PPAT (phosphoribosyl pyrophosphate amidotransferase)
- SIRT4 (sirtuin 4)
